Organism: Gallus gallus
Source: Gene Ontology annotations
Aspect: molecular function
Evidence codes: IBA biological aspect of ancestor; IEA electronic annotation

Genes annotated directly (1):
- SLC17A5 (solute carrier family 17 member 5): enables, IBA; IEA

GO term: sialic acid transmembrane transporter activity
Enables the transfer of sialic acid from one side of a membrane to the other.
Identifier: GO:0015136
Parent terms: is a carbohydrate derivative transmembrane transporter activity
